Disease: autosomal dominant distal hereditary motor neuronopathy 13
Species: Mus musculus
Database: Alliance of Genome Resources disease annotations
Description: An autosomal dominant distal hereditary motor neuronopathy that is characterized by distal muscle weakness and atrophy affecting both the upper and lower limbs, resulting in difficulty walking and poor fine hand motor skills and that has material basis in heterozygous mutation in the BSCL2 gene on chromosome 11q12.
Identifier: DOID:0081401
Synonyms: DHMN5C; DHMN VC; distal hereditary motor neuronopathy, Harding type VC; Distal Hereditary Motor Neuronopathy Type 5C; distal hereditary motor neuronopathy type VC; distal hereditary motor neuropathy, Harding type VC
Parent terms: is a autosomal dominant distal hereditary motor neuronopathy
Evidence codes: IEA electronic annotation

Associated genes (1):
- Bscl2 (BSCL2 lipid droplet biogenesis associated, seipin): implicated via orthology, IEA based on BSCL2 (Hsa)
